Organism: Homo sapiens
Source: Harmonizome dataset Allen Brain Atlas Prenatal Human Brain Tissue Gene Expression Profiles
Set type: tissue
Association: gene-tissue associations by differential expression of gene across tissues
Measurement: gene expression by microarray

High expression (1210):
XRCC5 SEMA4B CA7 MMP13 JAG1 CEBPG LOC100131360 KCNA6 MKRN3 CCNB1IP1 SKIDA1 TMUB2 F2 XRRA1 DCANP1 CA12 MIR17HG DMC1 RRM2 MCMDC2 ZNF217 RAB4A WNT3A LRP8 ZBTB7C
KBTBD2 SLCO4C1 PRELID3A CREB1 LINC01089 SMAD9 LY6G6D HIVEP3 TRIM59 ANTXR2 OR7E5P SPANXN5 EZR ZNF570 GRAMD1B USP3 INTS6L OXTR TMEM89 DMRTB1 ADSL FAM225B MNX1 ACVR2B PHF20L1
ABHD16A CACNA1S STAM IPO7 ZNF451 SMPD5 MIX23 LDLRAD3 BAZ2B CCDC77 SENP7 TXLNG PRDX1 BICD1 PNN KLHL24 H1-1 AADACL4 ZNF620 ITPRIP SPANXA2-OT1 ZNF286A DDX20 CCDC88C SORBS2
LOC729915 WARS2 CAPN9 TMSB4X TMEM97 TFCP2L1 RASGRP1 LOC644422 CATSPERG DPY19L1 DENND1B ZNF516 PIM1 XPOT LNPEP QSER1 AFF4 POM121L9P CHUK FOXN3 PPP1R17 GYS2 TCAIM TEX101 CASC15
LOC286359 PLIN4 SASS6 SI TCP11L1 CLMB QARS CCNG2 SAXO6 EOMES USP49 FAM111B ZXDC RPS3 RNF38 MAGEA8 ZNF782 CORO1C UTP15 PGRMC2 CARF GGTLC2 ELOVL2 PCBP2 RAB27A
PLPBP DMRTA2 API5 TRIM21 IL17RC ADD1 CPSF3 AMOTL2 RSBN1 RASGEF1B SLCO5A1 CD1E AGO3 ZNF426 ZSCAN30 FHDC1 RALBP1 DNASE1 LOC644083 USP13 NKAIN3 CNR1 ZNF224 RAD52 SPIRE1
DMRTA1 AP5M1 WDFY3 ATP6V1G3 UNC5D CEP152 ZNF436-AS1 ATP5PF MASTL GSTO2 CLVS1 HMSD RGPD8 KRIT1 GRK2 PAG1 HMGB3P27 PDX1 ZNF14 NKX3-2 CERCAM PLEKHH1 ARAF LOC100130507 NRIP2
SUSD3 APAF1 RNF180 SIAH1 LOC728637 EXOC4 RAB8B INO80D TIFA DNAAF2 THOC1 SNX12 KXD1 ARRDC3 TEX12 LGALS3 CDC42EP3 PRR15L GLIDR SSR1 NHLH1 PRKAG1 XKRY N4BP2L1 OR1D5
ATAD5 AKT1 TPPP2 RIMOC1 ARID2 TMPO HMGB3P1 ZBTB10 MCL1 MCM8 MPHOSPH9 HES6 GUSBP1 PBOV1 SYNE2 SETD7 NSL1 NIPSNAP2 PBRM1 MSL2 H3C6 GTF2IP1 LOC442572 ORC1 BUB3
CEP128 LOC727983 ZDHHC6 LOC220729 SLF2 BTN2A3P FBXO32 GTF2I RPS6KA5 CRTAP LSM12 HMGB3P6 RFC3 CHRNB4 KIF26B PARP11 CHCT1 PIEZO1 KLF13 ZNF709 VPS54 PHLDA1 AFG2A PLAG1 OSGEPL1
UGDH UBE2T WDFY1 PDCL IGF2BP3 SLC29A4P1 ZNF559 RBM15 THOC5 RAB9A TAS2R10 CCDC15 ZNF608 FRMD6 PSMA8 RAB8A KHDRBS1 WDR76 CDC14A PTAR1 PUS3 CCDC117 LRRC58 CNOT1 TRAK1
DNAJC1 SLC24A5 DPH5 EHMT2 KCTD15 ZDHHC15 STOM GPR39 KIF13A TTYH2 STX16 MC3R OR2H2 ITPRID2 TOMM20P4 RASD1 SLC25A16 FGFR3 HMGB3P30 KPNA2 LRP6 HSD17B11 ZFAT PPP1CC PRIM2
NXN RNF17 TRAPPC2 HNRNPU FABP5P3 SLC25A35 UFL1 SGO1 CDK2 CLCC1 INPP5B MSI1 H2AC11 ZSCAN12P1 PIGH ST8SIA1 SLC16A9 IGFBPL1 PGGT1B SMUG1 HADHA MOB1B SYNRG GRAP CENPW
RAD51C TPT1 GTF3C3 ZBTB44 CRB1 PCDHB19P SLC13A3 KBTBD3 CELSR1 LTA4H ARIH1 CLEC1B DEPDC4 SMIM20 DCAF16 PPP2R1B ZNF407 MGC72080 DDX3Y H2BC18 ADAR TCF4 FZD7 KRT8P45 CENPH
EP300 SNX33 ZBTB40 PDLIM2 SSTR5 SP9 WSB1 CDH5 METTL4 DUSP10 GP1BA MBTD1 NOTCH2NLA NNMT H2BC14 STXBP4 SACK1D INSIG2 MAPK1IP1L MAF1 GAS2 THAP7 HELB S1PR3 LDLR
DDX50 NOD1 OTOS COPA ARFGEF2 GUSBP3 MYBL1 CAAP1 EXOC5 LOC643797 DCTN5 MGC27382 IGDCC3 STXBP6 SERPINE1 MACROH2A1 TMEM131L EPB41L5 ZNF280C CS PHC2 PRR34 CERK SPECC1 APOBEC4
CHEK2P2 ZNF804B RAD51AP1 WDR5 DDX55 AQP10 DDAH2 RMP64 RAB12 STAT3 NR2E1 SAMD13 CTDSP2 SLC31A1 ZNF321P FOXM1 INO80C STIL ZNF292 PENK URB2 HNRNPK CT47A3 FABP5 WEE1
SLAMF1 ZNF350 PRAG1 RMDN1 ZNF460 ZSCAN29 POLA2 TXNDC15 ZNF577 ZNF22 MAGOHB MKLN1 KIF5B RICTOR DUBR H2BC26 COX7B2 LCN2 B3GALNT2 BLZF1 THYN1 CKS1BP6 SIDT2 TOGARAM1 LRR1
CPSF4L IMPDH2 PREX1 SINHCAF ZNF273 VWA5B2 POLD3 TMC1 DIAPH3 SNORD22 PCDHB8 VNN1 DCLRE1C LOC727803 EML6 H3C8 SLC16A13 PFKFB3 GMPS RAB25 PABIR3 CDK1 M6PR PC SPOPL
BBS4 PI4K2B C1QTNF9 ELL3 JUND SAA4 MALAT1 ZNF664 PHIP LRIG3 LARP7 UBTD2 LOC171391 SVIL UNC5CL FBXO8 USP36 ACTG1P4 IGSF11 CDC25A SH3GL1 C21orf58 SARS2 MDM2 CDIN1
HAPLN3 UBR7 PRIM1 TP53INP1 TOB1 RUMY4 PSMA1 FANCM ZNF491 CDKN3 MOCOS PARD3B GTF2IRD1 NONO CYP7B1 PCNP SLFN13 NUSAP1 ZNF280D LOC100288367 P2RY2 ZNF480 PIMREG FLJ44635 ASB3
POLE2 ZNF564 POLR2H PHF21B FBXO5 H3C2 FAM221A FANCI SPDL1 FCGBP MALT1 H2BC17 GNAI3 ZNF337 RGS20 LOC100286895 RAD51B NECTIN4 H2BC13 DSN1 APEX1 DCC PCDHAC1 PPIL3 SMURF2
TFAP2C ZHX3 DDIAS CENPN SUZ12 LOC100128108 UPF3A RBMX KANSL1L TOB2 CCNA2 THAP5 KIF18A TEF C21orf91 LANCL1 ASPM CCDC42 LIN9 PCDHGA3 BTN2A1 LINC02873 LOC728673 PROSER3 NDC1
RFC2 OR7E36P H2AC21 MON2 CHAMP1 ATP23 H4C4 LOC100134173 TBCK TIMELESS EMC6 DCAF7 CMTM2 ZNF597 BMS1P1 MOSPD2 GINS3 GINS2 BTF3L4 LINC00260 CDC45 SZRD1 PRPF18 PROKR2 EPHA3
H4C5 CFAP221 H2AC17 PSMD5 KNL1 MKRN2 H2BC7 CALD1 NEMP1 ATL2 ZNF121 OMA1 SMAD5 SLC38A9 PPBPP2 BFAR H2BC3 LYPLA1 ZSCAN16 VGLL4 BMS1P2 DND1P2 NOSTRIN RTKN2 ZNF257
H2BC12 ABHD3 BMS1P20 BMP7 ALYREF DEFB132 LINC01096 ELAVL2 ZSCAN2 SPG7 OR7E156P CNTLN GFI1B CREB5 CKS1B CTBP2P4 CHEK2 SNX24 CMC1 SORD CLRN3 PPM1D SLC25A5 RAD18 COL9A1
LEPROT LIPT1 OR6X1 IGF2BP1 CDK5RAP3 MRPL47 PRKAB1 RMI2 OPN3 KDM5A LHX2 CTH CAPN10 BRIP1 H2BC5 BRIX1 TRIP13 GPSM2 MED28 TMED4 NAPEPLD ACP1 LOXL4 GINS4 CCDC14
RASA2 NKTR RHAG PTPRCAP ZNF732 CSTF1 STX10 NUP37 LIAS DHFR DPM1 ZNF501 TSLIG3B MRPL50 OR5H6 NFE2L2 COL4A6 TGIF1 GSTM5 LINC00999 HOPX ALG8 HSPA14 UBE2S HMGB1P1
SEPTIN7P9 KCNN1 DUSP14 DPP9 DTL AHSA2P H2BC6 ZNF320 CDON TTK BRWD3 GCA ATP6V1G1 SGPL1 SLC43A3 THADA HNRNPA1P60 TICAM2 H1-8 SLC33A1 FRYL SSTR2 LOC653653 CENPE H2AC16
TRIM64B BTBD8 DNAAF5 NXPE2 TMEM101 NEDD4L NDUFA6 ALDH16A1 PPP2R5C CBR4 ABHD12B ARHGEF2 CPA3 POC1A SYT10 CKAP2 PLAT TRPM7 EXO1 SOCS1 CENPV POLR1A FBXO11 LOC389842 OR7E24
FJX1 TMEM132B TTTY7 FRS2 OAF SCARNA17 PKD2 MAML2 RPL3P2 GNAI2 EIF2D GPR108 CCNY OR2T2 STX2 CWF19L2 SOX11 PRIMPOL GLCE TULP3 SPC25 HNRNPA0 TP53 H4C2 IPPK
CEACAM6 ZNF438 EIF3F NDC80 ROCK1 TSTD2 BCL10 MLLT3 USP12 C7orf33 H2BC15 ARHGAP5 LOC100129484 PIK3R4 LSM3 NUF2 ANAPC11 AMY2A SAA1 HSF2BP ECHDC2 HNRNPLL ITGB3BP PLXNB1 H2BC9
BTG1 TPT1P4 STK17A H2BC11 RANBP1 MAPKAPK2 MGARP DEFA4 PPBP HES1 ZNF382 GMNN FANCF IFI44 ITGB8 ARID4B KCNT1 UBE2G2 ASB7 GOLGA8A PDE6B KCNRG H2BC10 LMNB1 TEX35
MIR99AHG TMSB15B CENPA SDCBP FBXL20 PARPBP NEUROD4 CNGA3 HNRNPA1 IPO8 ZSCAN25 FGGY ZNF24 MED6 WDR35 ZNF76 ZNF230 ATPAF1 FXR1 SIT1 HMGB1P16 MYEF2 L1TD1 HDAC9 CENPL
APOA5 RESF1 GLO1 NAP1L1 TPRKB NEMP2 ZNF567 PIF1 MBNL1 PSEN1 BARD1 MMP28 BAHD1 BSDC1 SERPING1 PATZ1 SERINC2 H2AC19 CENPK POGLUT1 SPAG9 PET100 GPR146 CCND2 EP400P1
FBN2 SUCLG2 FUT4 ANP32E DCTN4 MYT1 MIR924HG MXI1 KNTC1 RBM3 UBE2W COA1 ELP5 SLC2A12 FAAH2 TMIGD2 ARL6IP6 RBBP8 LIFR CKAP2L ITGA2 CUL1 TENM4 PCLAF GNG10
PRKX TTC39B MCM3 MIR663AHG SLC38A2 HNRNPA1P12 SCD H2AZ1 PIH1D1 RPL8 H1-3 OTX1 DMAC2 MRPL42 KLK1 CAPZA1 PAPOLA DRAM2 H2AC20 SNTB2 BTBD7 WSCD1 UNG TRPT1 CDT1
LOC401777 IPO9 C19orf48P CECR2 PLA2G3 ARHGAP28 MRPL9 GPR156 STK38 FEN1 TXNRD1 DMRT3 CDKN1B HAUS4 CDC25B PDSS1 CCNE2 TOP1P1 WASL SYCP1 BEND7 TGIF2 MFNG ZC3H8 PGLYRP2
CHEK1 CDCA8 STOML2 TUBGCP3 PHF13 CPNE3 RAB3GAP2 CEP55 LOC649330 SIVA1 CD3G DLGAP5 MED17 TNRC6B LYPD6 ESR2 TUBD1 TCF3 MYH10 EBLN2 KIF4A H3C1 AKT3 SNHG1 SEPSECS
GLI2 PCDHGA8 FLJ21408 ETFDH KYAT3 CCDC73 TK1 ZNF616 CTSO HMGB3 PCBD2 NPHP3 LRRC9 SUV39H2 BTG3 LONRF1 ARMC5 EMSY SNAPIN ZNF17 FBXO38 RENBP KRTAP26-1 DEFA3 TYW1B
NMD3 ATAD2B ARHGAP12 DDX6 GSR MDN1 EMX2 NME4 CSRP3 NR0B2 U2AF1 HNRNPCL1 SCAF11 TTC32 LPAR4 RLIMP3 PIGV PPIE SMC2 ATF7IP MARCHF5 LEUTX ZNF37A TSPAN31 HASPIN
LINC02693 ERCC6L STRN3 NEUROG2 FRMD4B HMGB3P24 PMF1 RNF19A TMEM18 LOC100129492 RANBP9 GDF15 METTL25B ACADSB AKAIN1 GPR18 SLC1A5 RIC1 ANKRD31 SRSF9 PECR TYMS LRRC57 KRTAP12-4 RSRC1
ST7L DCBLD2 SNHG7 AFDN GCC1 GABPB1-AS1 TOP1P2 AGO1 SMIM19 NXT2 VRK3 GOLIM4 MRPL17 GEN1 CTPS2 NR2F1 CDKN2C PHF19 KIF23 TXN2 EIF2AK3 WDHD1 TMEM132D ETFBKMT ZNF182
CDCA2 WDR36 ZBTB39 HNRNPA1L2 RGR H2BC8 SLF1 CALCOCO2 SHROOM3 MND1 CENPM PES1 MLLT10 RCC2 BOLA2 TMEM196 PABIR2 LIN52 ERAP1 PMM2 NF1 RALGAPA2 RNASEH2A HERC6 KIF14
LOC390282 TEAD1 RELT HECA BICC1 DEPDC1 CGB5 E2F1 NDE1 SCARB2 GEM TMEM237 ACSS2 ZNF662 BORA ESCO2 NSD3 DUT GULP1 SFR1 POLA1 CERS4 HIVEP1 LOC440311 CRTC3
ZNF586 IQGAP2 ZNF253 VEZF1 ACP3 ELAPOR1 ERI2 SUMF1 ZNF615 TIA1 ST13P4 PIK3IP1 CEP97 ZNF175 RPS7 ADGRA3 USP28 TICRR WASHC5 CREB3L4 CRLF3 DAPK2 ZNF562 GMEB2 PIK3C2A
FOLH1B EEPD1 H1-2 KRTAP9-3 EEF1D GTSE1 E2F8 SORBS1 H3C7 AADAC DCAF8 LIPI PDLIM3 NEIL3 UBE2C ROBO2 OSGEP SGK3 SLC10A2 KCNE1 GKN2 L3HYPDH KIF11 CTBS TEDC2
GBP2 DNAJC9 C6orf62 RASSF2 ANAPC1P1 MOB1A BTBD9 CERS3 FANCB HJURP POLG DNAJC3 SDE2 RCOR3 FSTL1 MPDZ HMGA2 SREBF1 NPY ZKSCAN1 LOC646626 NAA16 ANTXR1 CASQ1 RPL23AP82
HECTD4 SDCCAG8 MRE11 PDGFD PPP4R2 CLEC2D FADS1 ZNF561 VPS26C DBR1

Low expression (395):
MCRIP2, MSLNL, NLRP6, OR8D1, SSC5D, APOC3, C20orf203, SLC30A10, SMKR1, BOK, DND1, RAPSN, DACT3, PNMA8B, MAGIX, ZFYVE28, SLC10A1, NOL3, ZNF324B, RTP3, SFTPD, KLRK1, PRRG1, OR10G9, REEP6,
GRPR, G6PC2, TMC7, HOXA9, C22orf42, ZMYND15, SPMAP2, FRMPD4, RIPK3, BMP15, GSTM3, SH2D3A, NLRP4, EFNA5, ATP1A4, CHADL, MARCHF8, GCK, OR1F2P, GDPD5, LOC100132147, HACD1, LYPD4, SSC4D, FBXO44,
LINC00479, IFITM10, GBF1, CNNM4, EPHA2, PCDHGB3, ALOX12P2, TMEM181, GPATCH4, SAMD5, LGALS12, POU2AF3, NTRK1, MUC3B, EFNA3, TTLL8, IL5RA, HRH2, NAGLU, CA5BP1, KLHL41, ZNF473CR, HLA-DRB4, SLC67A1, FBXO6,
LOC642943, DENND4B, CALHM6, MLPH, RHBDF1, RBSN, CDC42EP2, LGI3, ATP2B3, SHD, HLA-DRB5, CGB2, PIGQ, HLA-DRB1, TTTY13, TP53TG3, B3GNT4, RAI2, RABL2B, EMILIN1, GLT8D2, MAP7, C3orf49, PDE1B, CCN3,
SLC9A5, CCR10, SPACA7, LGI4, ATP1A1, OSBPL7, NPAP1, OCM2, PFKFB2, CCDC7, OR5B21, SNX21, BMP2, FTO, SPTBN4, PLA2G5, DRC2, CPT1B, DNAH3, RUSC1, GPRIN2, LMTK1, PRNP, C10orf95, PSCA,
SLC28A1, OVGP1, FAM135B, OR11H6, LINC01346, ZFP2, LACC1, GREB1, MESP1, TMPRSS6, SMOC2, RHBDD3, SNHG17, FBXO2, DMKN, COL25A1, AGPS, FATE1, SLC22A11, CATSPERZ, CEACAM16, SPAG1, PTPN5, FADS3, NOVA2,
LOC388692, ARL6IP5, CALML5, PUSL1, LOC100131170, LRRC37A3, HSBP1L1, SLC5A12, PYY2, PAXIP1-AS2, OR2D3, TMEM127, MASP2, KRTAP5-5, AHR, TMEM125, CCDC87, MYBPC2, CNBD1, ARHGAP33, LYNX1, SORCS1, ENGASE, STAB1, PRKCD,
LOC100287869, C2, ITPK1, CCN5, RGS9, CDKN1A, PRR25, EBI3, TMEM191A, FA2H, PSEN2, PPCS, PRDM12, AMPD2, PCED1B, OR4D2, AMELY, CPLX1, KIRREL3-AS3, OSTM1, RPRM, DOCK10, TRIM69, WNT10A, TMEM191C,
P2RX6P, ABHD16B, OR6N2, JAZF1, SMIM11, MAGEB16, GPR68, POLR3H, ARL3, ZSCAN12, IRX6, ALDH5A1, RERG, GRINA, CABP5, KRT25, ZZEF1, PHLDA2, LOC100294362, OR52N5, PIWIL3, DGAT2L6, AMD1, KIRREL3, ROPN1,
FRMPD3, GPI, PLA2G2E, LKAAEAR1, RTL9, CYP2D7, ERICH3, LOC619427, TMPPE, OR6K6, HHIPL2, LOC100133920, BNIP3, WNT6, SSX9P, ITIH3, BCL2L10, LRFN2, MAGEC2, FEZF1, SEPTIN4, RAB3IL1, CSN3, ATP1A3, INKA1,
TOM1L2, WDR7, KCNS1, FGF7, RNF139, LDB3, NAAA, PLXNB3, ISX, NDFIP1, SHC2, LINC02909, NAXD, IRF8, MRM1, RASGEF1A, ZNF425, EDN3, SYNPO2, NRG2, CD8A, SPANXN3, TRPV4, ATG9B, KDM7A-DT,
MTHFD1L, ZNF575, FGF18, RASL10B, FASTKD5, LGALS9B, CDSN, IFFO2, RGS11, PRSS47P, ISM1, MAB21L3, ABCG8, GAB2, CNTNAP4, LINC00671, UBE2Z, NOS3, FOXH1, PRICKLE2, MYBBP1A, LINC01547, ACKR5, CNTN6, SMTNL1,
CACNG8, OR5A1, FXYD7, CFAP184, SH3RF2, SLC25A19, ADGRF3, NSUN5P1, PPP2R2C, SPMIP5, DCSTAMP, PIERCE1, LHX3, SOBP, MEG3, CDK20, KRTAP23-1, CRACR2A, SUSD2, ZGLP1, GRM1, SLC37A1, EPS15, TBC1D28, BBOF1,
LOC392145, SMCO2, FAM90A12, VWC2L, PROCA1, OR51B5, C17orf58, LOC441052, LRRC45, USP35, EPB41L4B, POM121C, RRN3P3, B3GALT5-AS1, ADAM19, HOXB6, OR52N4, ADGRG3, SYCN, MGC34800, VAMP1, RGS9BP, MRPS26, AGRN, GGTA1P,
AP2A1, SPAG8, ARHGAP23, IER3, RTL3, CFAP263, EPDR1, ERICH2, CD8B, TBC1D9B, DGKZ, HAS3, FAM229B, MUC21, VMO1, LOC155060, ZNF329, CXorf65, LGR5, SELENOM, C2orf15, AIFM2, RTN4RL1, IGFBP3, TMEM63B,
PRH2, NKD2, PLA2G12A, EFCAB12, ZDHHC11, TMEM38A, SHROOM2, GNAL, MGLL, LINC00324, KIFAP3, RFPL3, ARHGEF4, CYP11B2, MUC6, TMEM207, SMR3A, ADPRHL1, TAB3, SNAI3-AS1

Set: inner SZ in medial temporal-occipital cortex
